Organism: Homo sapiens
Source: miEAA, miRBase Seed family mature

microRNAs (1):
hsa-miR-1307-3p

microRNA set: CUCGGCG
